Disease: pycnodysostosis
Species: Xenopus tropicalis
Database: Alliance of Genome Resources disease annotations
Description: An osteochondrodysplasia that has material basis in a mutation in the CTSK gene which results in dwarfism, brittle bones, osteopetrosis, shortening of the distal phalanges.
Identifier: DOID:0080038
Synonyms: CTSK-RELATED DISORDERS; PKND; PYCD; pycnodysostoses; pyknodysostoses; pyknodysostosis
Parent terms: is a autosomal recessive disease; is a osteochondrodysplasia; is a lysosomal storage disease
Evidence codes: IEA electronic annotation

Associated genes (3):
- ctsk (cathepsin K): implicated via orthology, IEA based on CTSK (Hsa)
- XB986811 (cathepsin K gene 3): implicated via orthology, IEA based on CTSK (Hsa)
- igf1 (insulin like growth factor 1): marker via orthology, IEA based on IGF1 (Hsa)
